# LINC00879

Organism: Homo sapiens
Source: Enrichr library lncHUB lncRNA Co-Expression
Set type: genes whose expression correlates most with the named gene across public RNA-seq samples
Resource: https://amp.pharm.mssm.edu/lnchub/

Genes (100):
TUBA3C, KRTAP20-4, GAGE12G, FOXR2, TGIF2LX, MAGEA12, PAGE5, MAGEA3, GTSF1, GLYCTK, HNRNPCL4, VCX3B, XAGE5, AKR1C8, FCRLA, MAGEC3, PAGE2, PPP4R3C, GBP7, MTHFS, SSX2B, PAGE2B, RHOXF2, VCX, KNG1,
CFHR1, SSX7, AGXT, REC114, CT55, WDR46, PAQR9, DCAF4L2, GC, MAGEC2, CSAG1, MAEL, FAM133A, CTAG2, GAGE12B, COX7B2, GAGE13, GAGE12J, RBMY1E, MAGEB2, SSX1, GAGE2E, RBMY1J, HNRNPCL3, OR8G5,
USP26, CDH12, CSAG3, OR2J1, APOH, AGT, TF, SSX3, MAGEA6, NAA11, MAGEA2, RBMY1A1, TGIF2LY, TPTE, FGB, RBMY1B, SSX2, GAGE10, MAGEC1, MAGEA2B, GAGE12C, MAGEB1, GAGE12E, GAGE12F, RBMY1D,
SPATA31D1, PAGE1, RHOXF2B, ST20-MTHFS, CEBPA, TEX13C, DCAF8L2, GAGE1, CSAG2, SUMO4, GAGE12D, SLCO6A1, VCX3A, VCX2, XAGE1B, RFPL4B, MAGEA1, GAGE12H, CT47A6, GCK, IL13, DUXA, OXER1, RBMY1F, XAGE1A
